# FOXP3 (forkhead box P3) (part 2 of 2)

Organism: Homo sapiens
Source: GTRD 20.06
Method: at least one ChIP-seq meta-cluster of the factor in the promoter, -1000 to +100 bp from the transcription start site

Bound genes, continued:
KRT8P12, LACTB, LACTB2-AS1, LAIR1, LAMP1, LAMTOR5, LAMTOR5-AS1, LANCL2, LAPTM4B, LARP1, LARS1, LARS2, LAS1L, LATS1, LBH, LBR, LCOR, LCP2, LDLRAD4, LDLRAP1, LEF1, LEMD2, LEMD3, LENG1, LEPROTL1,
LFNG, LGALS1, LGALS3, LHFPL1, LIG4, LIMD2, LIMS1, LIN54, LINC-PINT, LINC00426, LINC00528, LINC00662, LINC00667, LINC00680, LINC00861, LINC00886, LINC00921, LINC01089, LINC01134, LINC01163, LINC01215, LINC01259, LINC01336, LINC01353, LINC01366,
LINC01431, LINC01465, LINC01504, LINC01506, LINC01547, LINC01619, LINC01891, LINC02090, LINC02242, LINC02273, LINC02323, LINC02404, LINC02454, LINC02482, LINC02569, LINC02579, LINC02614, LINC02846, LINC02980, LINC02987, LINC03052, LINC03062, LINC03063, LINC03100, LINS1,
LIPT1, LIPT2, LIPT2-AS1, LITATS1, LMAN2, LMBRD1, LMBRD2, LMNA, LMNB1, LMNB1-DT, LMO4, LMO7, LMO7-AS1, LNCATV, LNPEP, LNX1, LOC100128770, LOC100422399, LOC100506929, LOC100507053, LOC100652758, LOC101927018, LOC101927609, LOC101927702, LOC101927993,
LOC101928053, LOC101929698, LOC105369308, LOC105369728, LOC105370103, LOC105370489, LOC105370792, LOC105371083, LOC105371773, LOC105372430, LOC105374971, LOC107986277, LOC124900193, LOC124900442, LOC124900517, LOC124901355, LOC124901582, LOC124902828, LOC124904154, LOC124904478, LOC124904890, LOC124906209, LOC127814295, LOC388282, LOC400036,
LOH12CR2, LONP1, LPAR5, LPCAT4, LPGAT1, LPGAT1-AS1, LPP-AS2, LRATD2, LRBA, LRCH1, LRP10, LRP3, LRRC14, LRRC2, LRRC37A5P, LRRC47, LRRC58, LRRC8A, LRRC8C, LRRC8C-DT, LRRIQ3, LRRK1, LRRN3, LRSAM1, LSG1,
LSM14B, LSM2, LSM4, LSM5, LSM8, LSP1, LSR, LTA4H, LTAP1, LTB, LTBP3, LTBP4, LTN1, LTV1, LUC7L, LXN, LY9, LYPLA2, LYSET, LYSMD1, LZIC, LZTS2, MACIR, MAD1L1, MAD2L1BP,
MADCAM1, MAEA, MAF1, MAGOH, MAGOH-DT, MAGOHB, MAIP1, MAK16, MALAT1, MALT1, MAML1, MAML3, MAN2C1, MANBAL, MANEA-DT, MAP2K2, MAP3K1, MAP3K11, MAP3K5, MAP3K8, MAP3K9, MAP4K3-DT, MAP4K5, MAPK14, MAPK1IP1L,
MAPKAPK3, MAPKBP1, MAPRE2, MARCHF5, MARCHF6, MARCHF6-DT, MARCHF8, MARCOL, MARF1, MARK2, MARK4, MARS1, MAST4, MASTL, MATCAP2, MATR3, MAX, MAZ, MBD5, MBLAC2, MBNL1, MBTPS1, MBTPS2, MCCC2, MCFD2,
MCM3, MCM3AP, MCM4, MCM5, MCM7, MCM8-AS1, MCOLN1, MCUB, MDC1, MDGA1, MDH1, MDM2, MDN1, MDP1, MED10, MED14, MED15, MED23, MED31, MEF2A, MEGF6, MEGF9, MEMO1, METAP1, Metazoa_SRP,
METTL15, METTL18, METTL25, METTL25B, METTL2B, METTL3, METTL5, METTL8, METTL9, MFAP3, MFGE8, MFN1, MFNG, MFSD1, MFSD11, MFSD12, MGAT1, MGAT2, MGAT4A, MGAT4B, MGAT5, MGRN1, MGST3, MIA3, MIATNB,
MICA, MICAL1, MICAL2, MICU2, MIDEAS, MIER1, MIF4GD, MIF4GD-DT, MINCR, MIOS, MIPEP, MIR1302-3, MIR150, MIR1538, MIR155HG, MIR3124, MIR3142HG, MIR3181, MIR3188, MIR320A, MIR3613, MIR3665, MIR4259, MIR4422HG, MIR4425,
MIR4437, MIR4513, MIR4519, MIR4530, MIR4638, MIR4734, MIR4736, MIR4999, MIR5188, MIR526A2, MIR548AW, MIR548W, MIR6090, MIR6130, MIR619, MIR638, MIR6853, MIR6855, MIR762HG, MIR7845, MIR933, MIRLET7I, MIS18A, MIS18BP1, MIX23,
MKLN1, MKRN1, MKRN2, MLEC, MLH1, MLLT10, MLLT3, MMADHC, MMGT1, MNAT1, MNT, MOB1A, MOB3A, MOB4, MOCS3, MON1B, MORC2-AS1, MORC3, MORN1, MOSPD1, MPHOSPH9, MPLKIP, MPND, MPPE1, MPRIP,
MRFAP1, MRFAP1L1, MRFAP1L2, MRPL1, MRPL13, MRPL16, MRPL17, MRPL2, MRPL20, MRPL20-AS1, MRPL21, MRPL27, MRPL3, MRPL35, MRPL39, MRPL40, MRPL44, MRPL58, MRPS14, MRPS15, MRPS16, MRPS18A, MRPS18B, MRPS18C, MRPS21,
MRPS23, MRPS28, MRPS31, MRPS31P5, MRPS33, MRPS34, MSH2, MSI2, MSL3, MSRB2, MST1, MTAP, MTBP, MTERF3, MTERF4, MTF2, MTG1, MTHFD2, MTHFD2L, MTHFS, MTIF2, MTMR10, MTMR14, MTMR3, MTMR9,
MTR, MTREX, MTRF1, MTRR, MTSS1, MUC12-AS1, MUCL1, MUS81, MUTYH, MXD1, MXD4, MXI1, MYADM, MYBBP1A, MYC, MYCBP2, MYCBP2-AS1, MYH9, MYH9-DT, MYL12-AS1, MYL12A, MYL12B, MYL6B, MYO1G, MYOM2,
MZT2A, MZT2B, N4BP2L2, NAA20, NAA35, NAA80, NABP1, NACA, NADK2, NAF1, NAMPT, NAMPT-AS1, NAPA, NAPSB, NARF, NARF-AS2, NARS1, NARS2, NBAS, NBN, NBPF1, NBPF12, NBPF26, NBR1, NCAPD3,
NCBP3, NCF2, NCK1, NCK2, NCOA4, NCOA5, NCOA7, NDE1, NDEL1, NDRG1, NDUFA11, NDUFA12, NDUFAB1, NDUFAF1, NDUFAF4, NDUFAF5, NDUFAF6, NDUFAF8, NDUFB11, NDUFB2, NDUFB6, NDUFC1, NDUFC2, NDUFC2-KCTD14, NDUFS1,
NDUFS2, NDUFS3, NDUFS7, NDUFS8, NDUFV2, NDUFV2-AS1, NEAT1, NECAP2, NECTIN3, NEDD4L, NEDD9, NEGR1, NEK4, NEK8, NELFB, NEMP1, NEU3, NF1, NF2, NFAT5, NFE2L1, NFE2L1-DT, NFE2L2, NFIA, NFKB1,
NFKBIB, NFU1, NFYC, NHLRC2, NHLRC3, NIF3L1, NIFK-AS1, NIP7, NIPBL, NKAP, NKAPD1, NKAPP1, NKD1, NKIRAS2, NLE1, NLRC3, NLRC5, NLRP1, NME1, NME1-NME2, NMNAT1, NOC3L, NOC4L, NOCT, NOD1,
NOL8, NOP14, NOP16, NOP2, NORAD, NOSIP, NOXA1, NOXO1, NPC1, NPL, NPLOC4, NR1D2, NR1H2, NR1H3, NR3C1, NR4A2, NRBF2, NRDC, NREP, NRF1, NRIP1, NSA2, NSFL1C, NSL1, NSMAF,
NSMCE3, NSUN4, NSUN5, NSUN6, NTAN1, NTMT2, NUB1, NUBP2, NUCB1, NUDCD1, NUDT5, NUDT6, NUF2, NUP153, NUP205, NUP37, NUP54, NVL, NXT2, OAS2, OAT, OAZ1, ODF2L, OGA, OGT,
OLFM2, OLMALINC, OMA1, OPA1, OPRL1, ORC2, ORC4, ORC5, ORMDL1P1, OS9, OSBPL3, OSBPL8, OSBPL9, OSGEPL1, OSGEPL1-AS1, OSGIN2, OSR2, OSTC, OTUD1, OTUD4, OTUD5, OTUD7B, OTULIN, OTULIN-DT, P2RX4,
PA2G4, PABPC1, PABPC4, PAFAH2, PAIP2, PAIP2B, PAK2, PALB2, PAN3, PANX1, PAPSS1, PARL, PARN, PARP1, PARP12, PARP14, PARPBP, PATL1-DT, PATL2, PAXBP1, PCBD2, PCBP1-AS1, PCBP2, PCED1B, PCED1B-AS1,
PCID2, PCLAF, PCM1, PCMTD1, PCMTD2, PCNP, PCNX3, PCNX4, PCNX4-DT, PCYT1A, PDCD10, PDCD2, PDCD5, PDCD6, PDE1B, PDE4B, PDE4D, PDE4D-AS1, PDE6D, PDGFD, PDIA4, PDK1, PDK2, PDLIM5, PDS5B,
PECR, PEMT, PER1, PERP, PET100, PEX1, PEX13, PEX14, PEX26, PEX3, PEX39, PEX7, PFAS, PFDN6, PFKM, PFN1, PGAM5, PGAP1, PGD, PGK1, PHACTR3, PHB2, PHF12, PHF21A, PHF23,
PHF3, PHF5A, PHF8, PHIP, PHLDA1, PHLPP1, PHYH, PHYHD1, PIBF1, PIERCE2, PIGB, PIGBOS1, PIGH, PIGL, PIGU, PIH1D1, PIH1D2, PIK3CA, PIK3CA-DT, PIK3CB, PIK3CG, PIK3IP1, PIK3R1, PIK3R4, PIKFYVE,
PIM1, PIM2, PIMREG, PIP4K2C, PIP4P1, PITPNA-AS1, PITPNC1, PITPNM2, PJA1, PJA2, PKIB, PKM, PKN2, PLA2G15, PLAA, PLAC8, PLCXD2, PLEC, PLEKHA8, PLEKHB1, PLEKHG1, PLEKHG2, PLEKHG3, PLEKHM3, PLEKHO1,
PLGRKT, PLK3, PLPBP, PLS1, PLSCR1, PLXNA2, PLXNC1, PMAIP1, PMCH, PMEL, PML, PNKD, PNN, PNPLA8, PNPT1, PNRC1, PNRC1-DT, PNRC2, POC1A, POFUT2, POLD3, POLDIP2, POLE, POLE3, POLG,
POLG-DT, POLG2, POLI, POLK, POLQ, POLR1A, POLR1C, POLR1F, POLR2C, POLR2I, POLR3A, POLR3B, POLR3C, POLR3D, POLR3E, POLR3G, POLRMT, POM121, POMP, POR, POU2F2, PPA2, PPHLN1, PPIB, PPID,
PPIG, PPIH, PPIL3, PPIL4, PPIL6, PPIP5K2, PPM1A, PPM1B, PPM1M, PPOX, PPP1CA, PPP1CC, PPP1R10, PPP1R11, PPP1R16B, PPP1R21, PPP1R35, PPP1R3B, PPP1R3F, PPP2R2A, PPP2R3C, PPP2R5A, PPP2R5B, PPP2R5C, PPP3CB-AS1,
PPP3R1, PPP4R3A, PPP5C, PPP5D1P, PPP6R1, PPRC1, PQBP1, PRANCR, PRDM1, PRDM11, PRDM2, PRDM8, PREPL, PRH1, PRH1-PRR4, PRKAB1, PRKAB2, PRKACB, PRKAG2, PRKCE, PRKCH, PRKCQ-AS1, PRKDC, PRKRIP1, PRMT3,
PRORP, PROSER1, PRPF18, PRPF38B, PRPF40A, PRPF8, PRR3, PRR4, PRR5, PRRG2, PRSS27, PRSS30P, PRSS35, PSAT1, PSCA, PSD4, PSEN1, PSIP1, PSMA1, PSMA3-AS1, PSMA8, PSMB1, PSMB5, PSMB6, PSMC2,
PSMC3, PSMD13, PSMD3, PSMD5, PSMD7, PSME4, PSMF1, PSMG2, PSMG3, PSMG3-AS1, PSTPIP1, PTBP1, PTBP3, PTCD1, PTCH1, PTDSS1, PTEN, PTGER2, PTGES2, PTGES2-DT, PTH1R, PTK2, PTK2B, PTMA, PTPN13,
PTPN18, PTPN21, PTPRC, PUM1, PUM3, PURA, PURB, PUS10, PVT1, PWWP2A, PXK, PXMP2, PYHIN1, PYURF, QRICH1, QSER1, QSOX1, QTGAL, QTMAN, R3HCC1, RAB11A, RAB11B, RAB11B-AS1, RAB12, RAB18,
RAB27A, RAB29, RAB2B, RAB4B, RAB5A, RAB5B, RAB5IF, RAB6A, RAB8A, RABGAP1L, RABGEF1P2, RABGGTA, RAC3, RAD1, RAD18, RAD21, RAD50, RADX, RAF1, RAG1, RALBP1, RANBP1, RANGAP1, RAP1GAP2, RAP2A,
RAPGEF6, RARA, RASA1, RASAL3, RASGRP1, RASGRP2, RASSF1, RASSF2, RASSF5, RBBP4, RBBP5, RBBP9, RBFA, RBKS, RBL1, RBL2, RBM10, RBM15, RBM22, RBM25, RBM33, RBM33-DT, RBM39, RBM45, RBM48,
RBM6, RBSN, RC3H1, RC3H1-DT, RCAN3, RCC1, RCC2, RCC2-AS1, RCOR3, RDH10, RDH12, REEP5, REPS1, RER1, RERE, RESF1, RETREG2, RETREG3, REXO2, REXO4, RFC2, RFC3, RFFL, RFK, RFWD3,
RFX3, RFXANK, RGL2, RGL4, RGS1, RGS10, RGS14, RGS16, RGS19, RGS3, RGS5, RGS9, RHBDD1, RHOF, RHOG, RHOH, RHOT2, RIC8A, RIC8B, RIF1, RILP, RINL, RINT1, RIOK3, RIOX2,
RIPOR1, RIPOR2, RIT1, RLIM, RMI2, RMND1, RMP24, RMP64, RN7SKP270, RN7SL2, RN7SL36P, RN7SL473P, RN7SL525P, RN7SL601P, RNA5SP146, RNA5SP152, RNASEH2B, RNF113A, RNF115, RNF123, RNF125, RNF126, RNF138, RNF139, RNF139-DT,
RNF14, RNF141, RNF146, RNF166, RNF167, RNF168, RNF19A, RNF2, RNF213-AS1, RNF216, RNF24, RNF25, RNF4, RNF40, RNF43, RNF44, RNF6, RNFT2, RNPC3, RNPEPL1, RNPS1, RNU2-35P, RNU4-2, RNU4-75P, RNU4ATAC,
RNU6-1, RNU6-1121P, RNU6-40P, RNU6-797P, RNU6-92P, RNU6ATAC, RNU7-124P, RNU7-60P, RNVU1-14, RNVU1-19, RNVU1-22, RNVU1-27, RNY1P6, RO60, ROGDI, ROM1, RPA1, RPA3, RPGR, RPL10A, RPL12, RPL13AP27, RPL17, RPL17-C18orf32, RPL17P31,
RPL18, RPL22, RPL23A, RPL26, RPL27, RPL27A, RPL29, RPL31P64, RPL32P23, RPL32P3, RPL35, RPL35A, RPL36AL, RPL37, RPL38, RPL39, RPL41, RPLP0P10, RPLP1P13, RPLP2P4, RPP14, RPP21, RPS12, RPS12P31, RPS14,
RPS16, RPS17, RPS18, RPS19, RPS19BP1, RPS20, RPS25, RPS26, RPS27L, RPS3A, RPS4Y1, RPS6KA5, RPS7, RPS8, RPSA, RPSAP31, RRAGA, RRAGB, RRP15, RRP8, RSAD1, RSF1, RSL24D1, RSRC1, RSRP1,
RTEL1, RTN4, RTP4, RTRAF, RTTN, RUVBL1, RUVBL2, RWDD1, S100A11, S100A5, S100PBP, S1PR1, S1PR4, SACM1L, SAMD15, SAMD3, SAMD4B, SAMSN1, SAP30, SAP30-DT, SAP30L, SAP30L-AS1, SAR1B, SARAF, SATB1,
SAXO1, SAXO6, SCAANT1, SCAF11, SCAI, SCAMP1, SCAMP1-AS1, SCAMP2, SCAND1, SCO1, SCP2, SCRN3, SCYL2P1, SCYL3, SDAD1P1, SDCCAG8, SDHAF3, SDHB, SDK1, SDR16C6P, SDR39U1, SEC11C, SEC13, SEC14L1, SEC22A,
SEC23B, SEC24C, SEC31A, SEC31B, SEC61G, SEC61G-DT, SELENOH, SELENOK, SELENOP, SELL, SELPLG, SEM1, SEMA4D, SENP1, SENP5, SEPSECS, SEPTIN1, SEPTIN6, SEPTIN7P9, SEPTIN9, SERGEF, SERINC1, SERP1, SERPINB1, SERPINI1,
SESN2, SESTD1, SETBP1, SETD1A, SETD5, SETDB2, SF3A3, SF3B1, SF3B5, SF3B6, SFPQ, SFR1, SFT2D2, SFTA2, SFXN4, SGMS1, SGO1, SH2B1, SH2B3, SH2D1A, SH3BP2, SH3BP5L, SH3GL1, SH3KBP1, SH3PXD2A-AS1,
SH3TC1, SH3TC2, SH3TC2-DT, SHARPIN, SHISAL2A, SHKBP1, SHLD3, SHMT1, SIAH2, SIDT1, SIGIRR, SIL1, SINHCAF, SIRAL2, SIRT1, SIRT2, SIRT3, SIRT6, SIVA1, SKI, SKP2, SLA, SLAIN1, SLBP, SLC10A7,
SLC12A6, SLC15A4, SLC16A1, SLC16A6, SLC1A4, SLC20A2, SLC24A1, SLC25A11, SLC25A28, SLC25A36, SLC25A40, SLC25A46, SLC26A3, SLC26A4, SLC26A9, SLC27A5, SLC29A3, SLC2A1, SLC30A5, SLC30A7, SLC31A1, SLC33A1, SLC35A1, SLC35A3, SLC35B1,
SLC35B3, SLC35C1, SLC38A2, SLC38A2-AS1, SLC38A4-AS1, SLC38A9, SLC39A10, SLC39A11, SLC39A13, SLC39A6, SLC39A7, SLC41A1, SLC41A3, SLC41A3-AS1, SLC43A1, SLC44A1, SLC4A1AP, SLC4A5, SLC4A7, SLC6A6, SLC7A11, SLC7A6, SLC7A8, SLC9A6, SLFN12L,
SLFN13, SLFN5, SLMAP, SLX9, SMAD2, SMAD4, SMAD7, SMAP2, SMARCA2, SMARCD1, SMARCD2, SMC3, SMCHD1, SMG7, SMG7-AS1, SMG8, SMIM14, SMIM14-DT, SMIM19, SMPD2, SMPD4, SMPD4BP, SMYD3, SNAP23, SNAP47,
SNAPC1, SNAPC3, SNAPIN, SNF8, SNHG10, SNHG11, SNHG17, SNHG25, SNHG29, SNHG7, SNORA13, SNORA48, SNORA50C, SNORA57, SNORD101, SNORD104, SNORD118, SNORD13, SNORD42B, SNORD46, SNORD54, SNORD55, SNORD58B, SNORD73A, SNORD84,
SNRNP200, SNRNP27, SNRNP35, SNRPA1, SNRPA1-DT, SNRPB, SNRPB2, SNRPD1, SNRPD3, SNRPE, SNUPN, SNX1, SNX10, SNX11, SNX12, SNX16, SNX18, SNX19, SNX20, SNX24, SNX25, SNX3, SNX30, SNX30-DT, SOAT1,
SOCS2, SOCS2-AS1, SOD1, SOD2, SON, SORL1, SOS1, SP100, SP110, SP2, SPAG16, SPAG5, SPAG8, SPAG9, SPAST, SPATA13-AS1, SPATA24, SPCS3-AS1, SPECC1, SPG11, SPHK2, SPIRE2, SPOCK2, SPON2, SPOP,
SPPL2A, SPRING1, SPSB3, SPTBN5, SPTLC1, SPTLC2, SQLE, SQLE-DT, SQOR, SQSTM1, SRBD1, SRCAP, SREBF2, SREK1, SREK1IP1, SRFBP1, SRP19, SRP72P2, SRPRA, SRRD, SRRM3, SRRT, SRSF1, SRSF11, SRSF3,
SRSF4, SRSF5, SSB, SSBP1, SSBP2, SSH2, SSRP1, SSU72, SSU72-AS1, ST3GAL2, ST3GAL5, ST6GAL1, ST8SIA1, STAG1, STAG1-DT, STAG2, STAM, STAP1, STAP2, STARD10, STAT1, STAT2, STAT3, STAT6, STEEP1,
STIM1, STK11, STK17B, STK35, STK36, STK4, STK4-DT, STKLD1, STMN3, STMP1, STOML1, STOML2, STPG2, STRN, STT3A, STT3A-AS1, STX10, STX11, STX16, STX16-NPEPL1, STX18, STX18-AS1, STX6, STX8, STXBP5-AS1,
SUCLG2, SUCLG2-DT, SUCO, SUGCT, SUGT1, SUGT1-DT, SUGT1P4-STRA6LP, SUGT1P4-STRA6LP-CCDC180, SULT1B1, SUN2, SUPT4H1, SUPT5H, SUPT7L, SURF1, SURF2, SURF4, SVIP, SWT1, SYDE2, SYNE1, SYNE2, SYNE3-AS1, SYNJ2BP, SYNJ2BP-COX16, SYT7,
SYTL1, SYVN1, SZRD1, TAB1, TACC1, TACC3, TACO1, TADA1, TAF10, TAF13, TAF15, TAF1C, TAF3, TAF5L, TAF6L, TAFA2, TAGLN2, TAMM41, TAOK3, TATDN2, TATDN3, TAX1BP1, TBC1D1, TBC1D10A, TBC1D10C,
TBC1D13, TBC1D14, TBC1D15, TBC1D17, TBC1D19, TBC1D22A, TBC1D23, TBC1D25, TBC1D5, TBC1D8, TBCB, TBCD, TBL1X, TBL1XR1, TBL3, TBP, TBPL1, TCEANC2, TCF12, TCF3, TCF7, TCHP, TCP11L1, TCP11L2, TDG,
TDP1, TDP2, TDRD3, TDRD7, TEFM, TENT5C, TENT5C-DT, TEPSIN, TERB2, TESK1, TESK2, TESPA1, TEX264, TEX35, TEX38, TFAP4, TFB2M, TFDP2, TFG, TFRC, TGFBR1, TGFBR2, TGS1, THAP1, THAP12,
THAP2, THAP3, THAP4, THAP5, THAP9-AS1, THBS3-AS1, THBS4, THOC1, THUMPD1, THUMPD3-AS1, TIFA, TIGD1, TIGD2, TIGD6, TIGIT, TIMM10, TIMM17B, TIMM21, TIMM22, TIMM29, TIMM9, TIMMDC1, TINF2, TIPARP, TIPE1,
TIPRL, TJP3, TLCD1, TLE2, TLE3, TLE4, TLE5, TLN1, TLNRD1, TLR1, TLR6, TM2D3, TM4SF19-AS1, TM7SF3, TM9SF2, TMA16, TMBIM4, TMBIM6, TMC6, TMC8, TMCO1, TMED5, TMED7, TMED7-TICAM2, TMEM101,
TMEM106A, TMEM123, TMEM123-DT, TMEM126B, TMEM127, TMEM128, TMEM129, TMEM134, TMEM140, TMEM14B, TMEM14B-DT, TMEM154, TMEM156, TMEM167A, TMEM167B, TMEM170A, TMEM179B, TMEM187, TMEM191A, TMEM204, TMEM220, TMEM222, TMEM230, TMEM232, TMEM237,
TMEM242, TMEM243, TMEM245, TMEM248, TMEM267, TMEM268, TMEM30A-DT, TMEM41A, TMEM42, TMEM50A, TMEM59, TMEM65, TMEM68, TMEM69, TMEM71, TMEM8B, TMEM9B, TMPO, TMPOP2, TMPRSS11CP, TMSB10, TMSB4X, TMX3, TMX4, TNFAIP1,
TNFRSF10A, TNFRSF10A-DT, TNFRSF10B, TNFRSF1A, TNFSF12, TNFSF8, TNIP1, TNK2, TNKS2-DT, TNPO1, TNPO3, TNRC6B, TNS4, TOB1, TOB1-AS1, TOB2, TOE1, TOMM20L, TOMM40, TOMM5, TOP2A, TOP3B, TOPBP1, TOR1A, TOR1AIP1,
TOX4, TP53, TP53BP2, TPCN2, TPI1P2, TPK1, TPM4, TPMT, TPP2, TPRG1, TPRG1L, TPRKB, TPRN, TRABD, TRAF3IP2, TRAF3IP3, TRAF6, TRAJ1, TRAJ31, TRAK1, TRAM1, TRAPPC13, TRAPPC14, TRAPPC4, TRAPPC6B,
TRAPPC9, TRAT1, TRAV21, TRAV26-1, TRBJ2-1, TRBJ2-2, TRBJ2-2P, TRBV5-1, TRCR1, TRDMT1, TRIB2, TRIM13, TRIM22, TRIM23, TRIM26, TRIM28, TRIM35, TRIM41, TRIM47, TRIM52, TRIM56, TRIM59, TRIM59-IFT80, TRIO, TRIOBP,
TRIP11, TRIP12, TRIP4, TRMT1L, TRMT2A, TRMT61B, TRPC4AP, TRUB1, TSACC, TSC1, TSC22D3, TSC22D4, TSEN15, TSEN54, TSFM, TSG101, TSGA10, TSHZ1, TSLIG1, TSLIG3B, TSLIG3C, TSN, TSPAN10, TSPAN14, TSPAN32,
TSPAN33, TSSC4, TSTD1, TTC14, TTC14-DT, TTC19, TTC32, TTC4, TTF2, TTI2, TTK, TTLL12, TUBA1A, TUBB, TUBG1, TUBGCP3, TUFM, TUT1, TUT7, TVP23B, TXK, TXNDC9, TXNIP, TXNL1, TXNL4A,
TXNRD1, TYMP, TYW1B, TYW5, TZMP1, U2SURP, U2SURP-AS1, U47924.2, UACA, UBA5, UBA52, UBA6, UBA6-DT, UBALD1, UBALD2, UBAP2L, UBASH3A, UBB, UBC, UBE2A, UBE2B, UBE2D2, UBE2D3, UBE2E1, UBE2F,
UBE2F-SCLY, UBE2FP3, UBE2I, UBE3A, UBE4B, UBL7, UBL7-DT, UBOX5, UBP1, UBQLN2, UBR1, UBR7, UBTF, UBXN1, UBXN11, UBXN2A, UBXN2B, UBXN6, UBXN7, UCHL3, UCHL5, UCKL1, UFC1, UFD1, UFL1,
UGCG, UGP2, UHRF2, ULK3, UMAD1, UMODL1, UNC50, UPF3B, UPP2, UQCC1, UQCC4, UQCC6, UQCRQ, URB2, URM1, USE1, USO1, USP1, USP12, USP15, USP16, USP19, USP20, USP25, USP30,
USP34, USP34-DT, USP36, USP38, USP38-DT, USP39, USP4, USPL1, UTP25, UVRAG, UXS1, VAMP1, VAMP4, VARS1, VARS2, VASP, VCL, VCP, VDAC1P9, VDR, VGLL4, VHL, VIM, VIM-AS1, VIRMA,
VIRMA-DT, VMA12, VMA21, VMAC, VMP1, VNN2, VPS13B, VPS13B-DT, VPS13D, VPS26B, VPS26C, VPS28, VPS36, VPS50, VPS51, VPS52, VPS72, VRK1, VRK2, VRK3, VSX1, VTA1, VTRNA1-1, VTRNA1-3, VWA8,
VWA8-AS1, WAPL, WAPL-DT, WAS, WASF1, WASF2, WASHC4, WASL, WASL-DT, WBP2, WDFY1, WDPCP, WDR11, WDR11-DT, WDR13, WDR20, WDR24, WDR31, WDR35, WDR35-DT, WDR36, WDR45, WDR46, WDR48, WDR53,
WDR5B, WDR7, WDR7-OT1, WDR70, WDR74, WDR75, WDR83, WDR83OS, WEE2-AS1, WIPF1, WIZ, WNT10A, WRAP53, WTAP, WWOX, WWP1, XAB2, XPC, XPO1, XRCC4, XRCC5, XTBD1, XXYLT1-AS2, XYLT1, YAF2,
YAP1, YAP1-DT, YARS1, YBEY, YBX1, YDJC, YIPF1, YIPF2, YIPF3, YIPF4, YJU2B, YKT6, YME1L1, YPEL3, YPEL3-DT, YPEL5, YTHDC1, YTHDF2, YWHAB, YWHAE, YWHAG, YWHAQ, YWHAZ, YY1, Y_RNA,
Z99774.1, ZAP70, ZBED6, ZBED8L, ZBTB10, ZBTB11, ZBTB11-AS1, ZBTB18, ZBTB20, ZBTB20-AS4, ZBTB26, ZBTB35, ZBTB40, ZBTB41, ZBTB45, ZBTB5, ZC2HC1C, ZC3H10, ZC3H11A, ZC3H13, ZC3H6, ZC3H7A, ZC3HC1, ZCCHC4, ZDHHC5,
ZER1, ZFAND3, ZFAND3-DT, ZFAND4, ZFC3H1, ZFP3-DT, ZFP36, ZFP36L1, ZFP64, ZFYVE1, ZFYVE9, ZGPAT, ZKSCAN2, ZKSCAN2-DT, ZKSCAN3, ZKSCAN4, ZKSCAN8, ZMAT1, ZMIZ1, ZMIZ1-AS1, ZMPSTE24, ZMYM5, ZMYND8, ZNF101, ZNF106,
ZNF141, ZNF142, ZNF143, ZNF143-AS1, ZNF148, ZNF160, ZNF165, ZNF181, ZNF212, ZNF217, ZNF219, ZNF226, ZNF23, ZNF250, ZNF251, ZNF252P, ZNF252P-AS1, ZNF254, ZNF256, ZNF263, ZNF266, ZNF274, ZNF280C, ZNF280D, ZNF292,
ZNF318, ZNF341, ZNF367, ZNF384, ZNF391, ZNF394, ZNF397, ZNF407, ZNF407-AS1, ZNF408, ZNF436, ZNF436-AS1, ZNF451, ZNF461, ZNF473, ZNF48, ZNF487, ZNF513, ZNF518A, ZNF524, ZNF544, ZNF564, ZNF569, ZNF56P, ZNF570,
ZNF575, ZNF579, ZNF580, ZNF581, ZNF587, ZNF587B, ZNF596, ZNF619, ZNF622, ZNF623, ZNF646, ZNF654, ZNF655, ZNF668, ZNF687, ZNF687-AS1, ZNF696, ZNF710, ZNF718, ZNF740, ZNF746, ZNF764, ZNF767P, ZNF770, ZNF783,
ZNF785, ZNF787, ZNF789, ZNF805, ZNF821, ZNF827, ZNF865, ZNF875, ZNF879, ZNHIT3, ZNRD2, ZNRF2, ZPR1, ZSCAN12, ZSCAN16, ZSCAN16-AS1, ZSCAN25, ZSCAN26, ZSWIM6, ZSWIM7, ZW10, ZZEF1, ZZZ3
